Organism: Homo sapiens
Source: Harmonizome dataset GO Biological Process Annotations 2015
Set type: biological process

Genes (29):
- NME6 (NME/NM23 nucleoside diphosphate kinase 6)
- CMPK2 (cytidine/uridine monophosphate kinase 2)
- NME4 (NME/NM23 nucleoside diphosphate kinase 4)
- UPP1 (uridine phosphorylase 1)
- NME8 (NME/NM23 family member 8)
- DPYD (dihydropyrimidine dehydrogenase)
- DHODH (dihydroorotate dehydrogenase (quinone))
- NME9 (NME/NM23 family member 9)
- UCKL1 (uridine-cytidine kinase 1 like 1)
- NME7 (NME/NM23 family member 7)
- PRPS1 (phosphoribosyl pyrophosphate synthetase 1)
- UPP2 (uridine phosphorylase 2)
- TYMS (thymidylate synthetase)
- UCK2 (uridine-cytidine kinase 2)
- CMPK1 (cytidine/uridine monophosphate kinase 1)
- CTPS1 (CTP synthase 1)
- DUT (deoxyuridine triphosphatase)
- NME1 (NME/NM23 nucleoside diphosphate kinase 1)
- CTPS2 (CTP synthase 2)
- AK5 (adenylate kinase 5)
- UMPS (uridine monophosphate synthetase)
- DTYMK (deoxythymidylate kinase)
- RP2 (RP2 activator of ARL3 GTPase)
- CAD (carbamoyl-phosphate synthetase 2, aspartate transcarbamylase, and dihydroorotase)
- UCK1 (uridine-cytidine kinase 1)
- NME5 (NME/NM23 family member 5)
- NME3 (NME/NM23 nucleoside diphosphate kinase 3)
- UPRT (uracil phosphoribosyltransferase homolog)
- TBPL1 (TATA-box binding protein like 1)

Set: pyrimidine nucleotide biosynthetic process
The chemical reactions and pathways resulting in the formation of a pyrimidine nucleotide, a compound consisting of nucleoside (a pyrimidine base linked to a deoxyribose or ribose sugar) esterified with a phosphate group at either the 3' or 5'-hydroxyl group of the sugar. (Gene Ontology, GO_0006221)
Link: http://amigo.geneontology.org/amigo/term/GO:0006221
